Organism: Homo sapiens
Source: KEA3, The Kinase Library library
Content: substrates predicted from peptide-array kinase motifs

Predicted substrates (77):
CD226 PTPRB GCSAM CAPN2 OCLN DBNL ARHGEF10L FHOD1 CHN2 ACOX1 ARAP3 VAV2 ARHGEF4 ARHGAP33 TOM1L1 CFAP97 ZCCHC3 GUCY1B1 HCLS1 GOLIM4 FYB1 TIAM1 SH2D2A PROM1 AFAP1
DENND2C VAV1 LY6G6F GRK2 CD244 F5 PLEC THEMIS2 PTPRJ SCARF1 CKAP4 SKAP1 GHR PTK2B ARHGEF16 GTF2E1 DOK1 PEAK1 TWF1 ROCK2 PAG1 NYAP2 DOK3 U2SURP LRP6
ABCF1 ANKLE2 CDC37 PTPRH RABGAP1L PIK3R2 BCAR1 PDGFRB DOK2 TRIP10 TWF2 FYB2 STING1 ARHGEF2 SKAP2 PALS1 LSM14B PALMD PTPN6 VAV3 HAVCR2 LIME1 ARRDC3 FHIT SPTLC2
HSPH1 AXL

Kinase: SRMS (src-related kinase lacking C-terminal regulatory tyrosine and N-terminal myristylation sites)
